TTYH1 (Homo sapiens): relations recorded in curated interaction databases

TTYH1 interacts with ABCA2 (BioGRID) [PMID 33961781]; ABCA3 (BioGRID) [PMID 33961781]; ABCA7 (BioGRID) [PMID 33961781]; ABCB1 (BioGRID) [PMID 33961781]; ABCB10 (BioGRID) [PMID 33961781]; ABCB6 (BioGRID) [PMID 33961781]; ABCB9 (BioGRID) [PMID 33961781]; ABCC10 (BioGRID) [PMID 33961781]; ABCC4 (BioGRID) [PMID 33961781]; ABCD1 (BioGRID) [PMID 33961781]; ABCD4 (BioGRID) [PMID 33961781]; ABHD12 (BioGRID) [PMID 33961781]; ABHD3 (BioGRID) [PMID 33961781]; ABHD6 (BioGRID) [PMID 33961781]; ACSL4 (BioGRID) [PMID 33961781]; ADCK2 (BioGRID) [PMID 33961781]; ADCY3 (BioGRID) [PMID 33961781]; ADCY6 (BioGRID) [PMID 33961781]; ADCY9 (BioGRID) [PMID 33961781]; ADGRE5 (BioGRID) [PMID 33961781]; ADGRL1 (BioGRID) [PMID 33961781]; AGPAT2 (BioGRID) [PMID 33961781]; AGPAT3 (BioGRID) [PMID 33961781]; AGPAT4 (BioGRID) [PMID 33961781]; ALG10 (BioGRID) [PMID 33961781].
TTYH1 interacts with ALG11 (BioGRID) [PMID 33961781]; ALG12 (BioGRID) [PMID 33961781]; ALG3 (BioGRID) [PMID 33961781]; ALG8 (BioGRID) [PMID 33961781]; ALG9 (BioGRID) [PMID 33961781]; ANO10 (BioGRID) [PMID 33961781]; ANO6 (BioGRID) [PMID 33961781]; AR (BIND) [PMID 16137620]; ATF2 (BIND) [PMID 15546613]; ATP11C (BioGRID) [PMID 33961781]; ATP13A2 (BioGRID) [PMID 33961781]; ATP2A3 (BioGRID) [PMID 33961781]; ATP2B2 (BioGRID) [PMID 33961781]; ATP2B4 (BioGRID) [PMID 33961781]; ATP6V0A1 (BioGRID) [PMID 33961781]; ATP7B (BioGRID) [PMID 33961781]; ATP8A1 (BioGRID) [PMID 33961781]; ATP8B2 (BioGRID) [PMID 33961781]; B4GALT7 (BioGRID) [PMID 33961781]; BCAP29 (BioGRID) [PMID 33961781]; BET1 (BioGRID) [PMID 33961781]; BLVRA (BIND) [PMID 16137620]; BNIP1 (BioGRID) [PMID 33961781]; BSCL2 (BioGRID) [PMID 33961781]; BVES (BioGRID) [PMID 33961781].
TTYH1 interacts with C1orf43 (BioGRID) [PMID 33961781]; C3orf33 (BioGRID) [PMID 33961781]; CACNA1H (BioGRID) [PMID 33961781]; CARM1 (BIND) [PMID 16137620]; CCDC167 (BioGRID) [PMID 33961781]; CCR9 (IntAct/BioGRID) [PMID 28298427]; CDC6 (BIND) [PMID 16109380]; CDS1 (BioGRID) [PMID 33961781]; CERK (BioGRID) [PMID 33961781]; CERS2 (BioGRID) [PMID 33961781]; CERS4 (BioGRID) [PMID 33961781]; CERS5 (BioGRID) [PMID 33961781]; CERS6 (BioGRID) [PMID 33961781]; CGRRF1 (BioGRID) [PMID 33961781]; CHPT1 (BioGRID) [PMID 33961781]; CHST7 (BioGRID) [PMID 33961781]; CLCC1 (BioGRID) [PMID 33961781]; CLCN7 (BioGRID) [PMID 33961781]; CLDN11 (BIND) [PMID 15924147]; CNNM1 (BioGRID) [PMID 33961781]; COA1 (BioGRID) [PMID 33961781]; CPSF4 (IntAct/BioGRID) [PMID 28514442]; CPT1A (BioGRID) [PMID 33961781]; CREBBP (BIND) [PMID 15829968]; CTNNB1 (BIND) [PMID 15829968].
TTYH1 interacts with CUX1 (BioGRID) [PMID 33961781]; CYB5R1 (BioGRID) [PMID 33961781]; CYP51A1 (BioGRID) [PMID 33961781]; DAGLA (BioGRID) [PMID 33961781]; DAGLB (BioGRID) [PMID 33961781]; DCAKD (BioGRID) [PMID 33961781]; DGAT1 (BioGRID) [PMID 33961781]; DGKE (BioGRID) [PMID 33961781]; DHCR24 (BioGRID) [PMID 33961781]; DHRS7 (BioGRID) [PMID 33961781]; DNAJC1 (BioGRID) [PMID 33961781]; DNAJC18 (BioGRID) [PMID 33961781]; DNAJC30 (BioGRID) [PMID 33961781]; DPY19L1 (BioGRID) [PMID 33961781]; DPY19L3 (BioGRID) [PMID 33961781]; DPY19L4 (BioGRID) [PMID 33961781]; DRD2 (IntAct/BioGRID) [PMID 28298427]; DSCR9 (IntAct) [PMID 35914814]; E2F4 (BIND) [PMID 11799067, 15525513, 15782160]; EBP (BioGRID) [PMID 33961781]; EFNB1 (BioGRID) [PMID 33961781]; ENTPD4 (BioGRID) [PMID 33961781]; ENTPD7 (BioGRID) [PMID 33961781]; ENTREP3 (BioGRID) [PMID 33961781]; EP300 (BIND) [PMID 16137620].
TTYH1 interacts with EPHX4 (BioGRID) [PMID 33961781]; ERGIC2 (BioGRID) [PMID 33961781]; ERMP1 (BioGRID) [PMID 33961781]; EXT1 (BioGRID) [PMID 33961781]; FADS1 (BioGRID) [PMID 33961781]; FAM210B (BioGRID) [PMID 33961781]; FAR2 (BioGRID) [PMID 33961781]; FITM2 (BioGRID) [PMID 33961781]; FKRP (BioGRID) [PMID 33961781]; FUT8 (BioGRID) [PMID 33961781]; FZD2 (BioGRID) [PMID 33961781]; FZD7 (BioGRID) [PMID 33961781]; GALNT12 (BioGRID) [PMID 33961781]; GET1 (BioGRID) [PMID 33961781]; GHDC (BioGRID) [PMID 33961781]; GJA1 (BioGRID) [PMID 33961781]; GJC1 (BioGRID) [PMID 33961781]; GLRB (BioGRID) [PMID 33961781]; GOLGA5 (BioGRID) [PMID 33961781]; GOLIM4 (BioGRID) [PMID 33961781]; GOLM1 (BioGRID) [PMID 33961781]; GOSR1 (BioGRID) [PMID 33961781]; GOSR2 (BioGRID) [PMID 33961781]; GPAA1 (BioGRID) [PMID 33961781]; GPAT4 (BioGRID) [PMID 33961781].
TTYH1 interacts with GPR37 (IntAct/BioGRID) [PMID 28298427]; GPR50 (BioGRID) [PMID 33961781]; GPR89A (BioGRID) [PMID 33961781]; GPR89B (BioGRID) [PMID 33961781]; GPRC5C (BioGRID) [PMID 33961781]; GRAMD1A (BioGRID) [PMID 33961781]; GRAMD1B (BioGRID) [PMID 33961781]; GRAMD1C (BioGRID) [PMID 33961781]; HACD2 (BioGRID) [PMID 33961781]; HACD3 (BioGRID) [PMID 33961781]; HCN2 (BioGRID) [PMID 33961781]; HCN3 (BioGRID) [PMID 33961781]; HMGA1 (BIND) [PMID 15924147]; HTR6 (IntAct/BioGRID) [PMID 28298427]; HVCN1 (BioGRID) [PMID 33961781]; IQGAP3 (BioGRID) [PMID 33961781]; ITPRIPL2 (BioGRID) [PMID 33961781]; JUN (BIND) [PMID 15546613]; KAT5 (BIND) [PMID 15829968]; KCNJ11 (BioGRID) [PMID 33961781]; KCNJ8 (BioGRID) [PMID 33961781]; KCNT2 (BioGRID) [PMID 33961781]; KIDINS220 (BioGRID) [PMID 33961781]; LAMP2 (IntAct) [PMID 32814053]; LCLAT1 (BioGRID) [PMID 33961781].
TTYH1 interacts with LEMD2 (BioGRID) [PMID 33961781]; LEMD3 (BioGRID) [PMID 33961781]; LETMD1 (BioGRID) [PMID 33961781]; LMAN2 (BioGRID) [PMID 33961781]; LMBR1 (BioGRID) [PMID 33961781]; LMBRD2 (BioGRID) [PMID 33961781]; LPAR1 (BioGRID) [PMID 33961781]; LPAR3 (BioGRID) [PMID 33961781]; LPCAT3 (BioGRID) [PMID 33961781]; LPCAT4 (BioGRID) [PMID 33961781]; LRRC8A (BioGRID) [PMID 33961781]; LRRC8B (BioGRID) [PMID 33961781]; LRRC8C (BioGRID) [PMID 33961781]; LRRC8D (BioGRID) [PMID 33961781]; LRRC8E (BioGRID) [PMID 33961781]; MACO1 (BioGRID) [PMID 33961781]; MAN1A2 (BioGRID) [PMID 33961781]; MANEA (BioGRID) [PMID 33961781]; MANEAL (BioGRID) [PMID 33961781]; MBD3 (BIND) [PMID 14633992]; MBLAC2 (BioGRID) [PMID 33961781]; MCM5 (BIND) [PMID 16109380]; MECP2 (BIND) [PMID 14633992]; MED1 (BIND) [PMID 16137620]; MFSD12 (BioGRID) [PMID 33961781].
TTYH1 interacts with MFSD9 (BioGRID) [PMID 33961781]; MIA2 (BioGRID) [PMID 33961781]; MIA3 (BioGRID) [PMID 33961781]; MICAL2 (BioGRID) [PMID 33961781]; MYO9A (BioGRID) [PMID 33961781]; NAT14 (BioGRID) [PMID 33961781]; NCOA1 (BIND) [PMID 16137620]; NCOA2 (BIND) [PMID 16137620]; NCOA3 (BIND) [PMID 16137620]; NDC1 (BioGRID) [PMID 33961781]; NDUFAF1 (BioGRID) [PMID 33961781]; NDUFB5 (BioGRID) [PMID 33961781]; OMA1 (BioGRID) [PMID 33961781]; ORC1 (BIND) [PMID 16109380]; ORC2 (BIND) [PMID 15910003, 16109380]; ORC4 (BIND) [PMID 16109380]; ORMDL1 (BioGRID) [PMID 33961781]; ORMDL2 (BioGRID) [PMID 33961781]; PCNX3 (BioGRID) [PMID 33961781]; PDE3B (BioGRID) [PMID 33961781]; PDZD8 (BioGRID) [PMID 33961781]; PEX10 (BioGRID) [PMID 33961781]; PEX16 (BioGRID) [PMID 33961781]; PGAP1 (BioGRID) [PMID 33961781]; PGAP4 (BioGRID) [PMID 33961781].
TTYH1 interacts with PHTF2 (BioGRID) [PMID 33961781]; PIEZO1 (BioGRID) [PMID 33961781]; PIGA (BioGRID) [PMID 33961781]; PIGM (BioGRID) [PMID 33961781]; PIGN (BioGRID) [PMID 33961781]; PIGO (BioGRID) [PMID 33961781]; PIGQ (BioGRID) [PMID 33961781]; PIGS (BioGRID) [PMID 33961781]; PIGW (BioGRID) [PMID 33961781]; PLD6 (BioGRID) [PMID 33961781]; PNPLA6 (BioGRID) [PMID 33961781]; POLR2A (BIND) [PMID 15899964]; POM121 (BioGRID) [PMID 33961781]; POM121C (BioGRID) [PMID 33961781]; POMGNT1 (BioGRID) [PMID 33961781]; POMT1 (BioGRID) [PMID 33961781]; POMT2 (BioGRID) [PMID 33961781]; PPM1L (BioGRID) [PMID 33961781]; PRPF40A (IntAct) [PMID 32814053]; PTPN1 (BioGRID) [PMID 33961781]; PXMP2 (BioGRID) [PMID 33961781]; RBL2 (BIND) [PMID 15525513]; RDH12 (BioGRID) [PMID 33961781]; RETREG3 (BioGRID) [PMID 33961781]; RETSAT (BioGRID) [PMID 33961781].
TTYH1 interacts with RIGI (BioGRID) [PMID 32513696]; RNF149 (BioGRID) [PMID 33961781]; RUVBL1 (BIND) [PMID 15829968]; S1PR2 (BioGRID) [PMID 33961781]; S1PR5 (BioGRID) [PMID 33961781]; SCAP (BioGRID) [PMID 33961781]; SCCPDH (BioGRID) [PMID 33961781]; SCD (BioGRID) [PMID 33961781]; SCFD2 (BioGRID) [PMID 33961781]; SEC11A (BioGRID) [PMID 33961781]; SEC11C (BioGRID) [PMID 33961781]; SEC62 (BioGRID) [PMID 33961781]; SERPINB13 (BIND) [PMID 15829968]; SGPL1 (BioGRID) [PMID 33961781]; SH3GLB1 (IntAct) [PMID 32814053]; SLC12A2 (BioGRID) [PMID 33961781]; SLC12A4 (BioGRID) [PMID 33961781]; SLC12A6 (BioGRID) [PMID 33961781]; SLC12A7 (BioGRID) [PMID 33961781]; SLC12A9 (BioGRID) [PMID 33961781]; SLC16A13 (BioGRID) [PMID 33961781]; SLC25A17 (BioGRID) [PMID 33961781]; SLC27A2 (BioGRID) [PMID 33961781]; SLC27A3 (BioGRID) [PMID 33961781]; SLC27A6 (BioGRID) [PMID 33961781].
TTYH1 interacts with SLC29A1 (BioGRID) [PMID 33961781]; SLC30A1 (BioGRID) [PMID 33961781]; SLC35F1 (BioGRID) [PMID 33961781]; SLC35F2 (BioGRID) [PMID 33961781]; SLC35F5 (BioGRID) [PMID 33961781]; SLC35F6 (BioGRID) [PMID 33961781]; SLC44A1 (BioGRID) [PMID 33961781]; SLC44A5 (BioGRID) [PMID 33961781]; SLC47A1 (BioGRID) [PMID 33961781]; SLC4A2 (BioGRID) [PMID 33961781]; SLC4A7 (BioGRID) [PMID 33961781]; SLC5A3 (BioGRID) [PMID 33961781]; SLC7A3 (BioGRID) [PMID 33961781]; SLC9A1 (BioGRID) [PMID 33961781]; SMAD5 (BioGRID) [PMID 33961781]; SMO (BioGRID) [PMID 33961781]; SMPD2 (BioGRID) [PMID 33961781]; SNAP25 (IntAct) [PMID 30610939]; SNX14 (BioGRID) [PMID 33961781]; SNX25 (BioGRID) [PMID 33961781]; SOAT1 (BioGRID) [PMID 33961781]; SP1 (BIND) [PMID 15838506]; SPCS1 (BioGRID) [PMID 33961781]; SPCS2 (BioGRID) [PMID 33961781]; SPPL2B (BioGRID) [PMID 33961781].
TTYH1 interacts with SREBF2 (BioGRID) [PMID 33961781]; ST7 (BioGRID) [PMID 33961781]; ST7L (BioGRID) [PMID 33961781]; STARD3 (BioGRID) [PMID 33961781]; STEAP3 (BioGRID) [PMID 33961781]; STX18 (BioGRID) [PMID 33961781]; STX5 (BioGRID) [PMID 33961781]; STX7 (BioGRID) [PMID 33961781]; TAF1 (BIND) [PMID 15899964, 15988478]; TAMM41 (BioGRID) [PMID 33961781]; TBP (BIND) [PMID 16137620]; THEM6 (BioGRID) [PMID 33961781]; TLCD4 (BioGRID) [PMID 33961781]; TMC6 (BioGRID) [PMID 33961781]; TMEM115 (BioGRID) [PMID 33961781]; TMEM120A (BioGRID) [PMID 33961781]; TMEM120B (BioGRID) [PMID 33961781]; TMEM143 (BioGRID) [PMID 33961781]; TMEM161B (BioGRID) [PMID 33961781]; TMEM164 (BioGRID) [PMID 33961781]; TMEM175 (BioGRID) [PMID 33961781]; TMEM179B (BioGRID) [PMID 33961781]; TMEM186 (BioGRID) [PMID 33961781]; TMEM192 (BioGRID) [PMID 33961781]; TMEM214 (BioGRID) [PMID 33961781].
TTYH1 interacts with TMEM219 (BioGRID) [PMID 33961781]; TMEM223 (BioGRID) [PMID 33961781]; TMEM39A (BioGRID) [PMID 33961781]; TMEM39B (BioGRID) [PMID 33961781]; TMEM60 (IntAct/BioGRID) [PMID 32296183]; TMEM62 (BioGRID) [PMID 33961781]; TMEM63A (BioGRID) [PMID 33961781]; TMEM63B (BioGRID) [PMID 33961781]; TMEM68 (BioGRID) [PMID 33961781]; TMEM87A (BioGRID) [PMID 33961781]; TMEM94 (BioGRID) [PMID 33961781]; TMTC3 (BioGRID) [PMID 33961781]; TP53 (BIND) [PMID 16009130]; TP73 (BIND) [PMID 15893728]; TPCN1 (BioGRID) [PMID 33961781]; TPCN2 (BioGRID) [PMID 33961781]; TRIM13 (BioGRID) [PMID 33961781]; TRPM4 (BioGRID) [PMID 33961781]; TRPM7 (BioGRID) [PMID 33961781]; TUSC3 (BioGRID) [PMID 33961781]; TVP23C (BioGRID) [PMID 33961781]; UBE4A (BioGRID) [PMID 33961781]; UGT8 (BioGRID) [PMID 33961781]; UNC93B1 (BioGRID) [PMID 33961781]; USE1 (BioGRID) [PMID 33961781].
TTYH1 interacts with USP30 (BioGRID) [PMID 33961781]; UXS1 (BioGRID) [PMID 33961781]; VANGL2 (BioGRID) [PMID 33961781]; WWOX (BioGRID) [PMID 33961781]; XPR1 (BioGRID) [PMID 33961781]; XRCC5 (BIND) [PMID 15910003]; XYLT2 (BioGRID) [PMID 33961781]; ZDHHC18 (BioGRID) [PMID 33961781]; ZDHHC9 (BioGRID) [PMID 33961781].